# CCNF

Organism: Homo sapiens
Source: miEAA, miRTarBase mature

microRNAs (99):
- hsa-let-7c-5p
- hsa-miR-423-5p
- hsa-miR-887-5p
- hsa-miR-30a-5p
- hsa-miR-655-5p
- hsa-miR-4741
- hsa-miR-30c-2-3p
- hsa-miR-30c-1-3p
- hsa-miR-4656
- hsa-miR-658
- hsa-miR-30b-5p
- hsa-miR-8089
- hsa-miR-4422
- hsa-miR-548e-5p
- hsa-miR-30d-5p
- hsa-miR-432-3p
- hsa-miR-6513-5p
- hsa-miR-3613-3p
- hsa-miR-4668-5p
- hsa-miR-1275
- hsa-miR-6853-5p
- hsa-miR-4693-3p
- hsa-miR-4497
- hsa-miR-8085
- hsa-miR-940
- hsa-miR-6878-5p
- hsa-miR-219a-1-3p
- hsa-miR-8073
- hsa-miR-6780a-5p
- hsa-miR-101-3p
- hsa-miR-615-3p
- hsa-miR-1273h-5p
- hsa-miR-4700-5p
- hsa-miR-4525
- hsa-miR-450a-1-3p
- hsa-miR-4675
- hsa-miR-885-3p
- hsa-miR-6762-3p
- hsa-miR-5694
- hsa-miR-3691-5p
- hsa-miR-25-5p
- hsa-miR-3174
- hsa-miR-6829-5p
- hsa-miR-5010-5p
- hsa-miR-3689b-3p
- hsa-miR-6893-5p
- hsa-miR-30b-3p
- hsa-miR-762
- hsa-miR-7111-5p
- hsa-miR-4498
- hsa-miR-5001-5p
- hsa-miR-6849-5p
- hsa-miR-3681-5p
- hsa-miR-625-5p
- hsa-miR-503-5p
- hsa-miR-7155-5p
- hsa-miR-5698
- hsa-miR-4667-5p
- hsa-miR-324-3p
- hsa-miR-6516-5p
- hsa-miR-7977
- hsa-miR-2355-5p
- hsa-miR-4492
- hsa-miR-3678-3p
- hsa-miR-3122
- hsa-miR-3689a-3p
- hsa-miR-218-5p
- hsa-miR-519d-5p
- hsa-miR-571
- hsa-miR-30c-5p
- hsa-miR-424-5p
- hsa-miR-582-5p
- hsa-miR-3913-5p
- hsa-miR-6870-5p
- hsa-miR-3713
- hsa-miR-3155a
- hsa-miR-6788-5p
- hsa-miR-2467-3p
- hsa-miR-6808-5p
- hsa-let-7b-5p
- hsa-miR-4665-5p
- hsa-miR-637
- hsa-miR-1193
- hsa-miR-383-3p
- hsa-miR-1587
- hsa-miR-1273h-3p
- hsa-miR-6731-5p
- hsa-miR-1298-3p
- hsa-miR-4692
- hsa-miR-4514
- hsa-miR-3620-5p
- hsa-miR-3155b
- hsa-miR-484
- hsa-miR-3689c
- hsa-miR-4795-5p
- hsa-miR-4723-5p
- hsa-miR-98-5p
- hsa-miR-6779-5p
- hsa-miR-30e-5p
